Organism: Xenopus tropicalis
Source: Gene Ontology annotations
Aspect: molecular function
Evidence codes: IEA electronic annotation

Genes annotated directly: enables, IEA (4):
ak1, ak4, cmpk1, guk1

Further genes annotated to more specific terms (8):
ak2, ak3, ak5, ak6, ak7, ak8, ak9, lrguk

GO term: nucleoside monophosphate kinase activity
Catalysis of the reaction: a ribonucleoside 5'-phosphate + ATP = a ribonucleoside 5'-diphosphate + ADP.
Identifier: GO:0050145
Synonyms: nucleoside-phosphate kinase activity
Parent terms: is a phosphotransferase activity, phosphate group as acceptor; is a nucleobase-containing compound kinase activity
Child terms with annotated genes: AMP kinase activity (9); GMP kinase activity (2); UMP kinase activity (2); CMP kinase activity (1)
